Organism: Rattus norvegicus
Source: Gene Ontology annotations
Aspect: cellular component
Evidence codes: IDA direct assay; IEA electronic annotation; ISO sequence orthology; TAS traceable author statement

Genes annotated directly (3):
- Cdk5: part of, IDA PMID:8662984; IEA; ISO
- Cdk5r1: part of, TAS PMID:12598607; IDA PMID:8662984; IEA; ISO
- Cdk5r2: part of, IEA

GO term: protein kinase 5 complex
A protein complex that has protein serine/threonine kinase activity; in mammals composed of catalytic subunit CDK5 and regulatory subunits CDK5R1 or CDK5R2. Contrary to its gene symbol, CDK5 is not cyclin-dependent.
Identifier: GO:0016533
Parent terms: is a serine/threonine protein kinase complex
